microRNA set: regulation of membrane repolarization during cardiac muscle cell action potential (GO:1905031)
Species: Mus musculus
Database: miEAA, GO Annotations indirect mature

microRNAs (3):
- mmu-let-7b-5p
- mmu-miR-15a-5p
- mmu-miR-24-3p
